Gene list: GOBP_NEUROTROPHIN_SIGNALING_PATHWAY
Species: Homo sapiens
Database: MSigDB 2026.2.Hs, GO biological process
Description: neurotrophin signaling pathway
Exact source: GO:0038179

Members (30):
AGT, AGTR2, AKT1S1, BCAR1, BDNF, CASP3, CYFIP1, CYFIP2, DDIT4, DOCK3, DOK5, GFRA1, HAP1, KIDINS220, MAGI2, NGF, NTF3, NTF4, NTRK1, NTRK2, NTRK3, RAP1A, RAPGEF1, RAPGEF2, SHOC2,
SOS1, TMEM108, WASF1, ZDHHC17, ZFYVE27
